stratum pyramidale of caudal CA3
Homo sapiens, Harmonizome dataset Allen Brain Atlas Prenatal Human Brain Tissue Gene Expression Profiles

Set type: tissue
Association: gene-tissue associations by differential expression of gene across tissues
Measurement: gene expression by microarray

High expression (907):
AGFG2, USP32P2, AMPH, TIPE1, ARHGEF3, EPHA4, KIT, DHX29, HSD11B1, FAM106A, GRPR, USP6, PPP2R2A, CLSTN2, KLHL2, PPARG, SDK1, KCNA6, MGAT4C, SUSD1, GRIK4, TRIM22, CEP120, KLK7, PCDH20,
PACC1, DNAJA2, MORC1, NRIP3, DYNLT3, TIPE3, SORT1, GLRX, NECTIN3, TSLIG3A, LINC00839, ADAMTS1, LANCL3, ZFPM2, SLC26A10P, RERG, ASNS, FREM2, HPCA, OR7A17, CDH9, NR3C2, PRKCE, MFSD6L, SI,
CCDC169, IGF2R, C9orf72, LYST, FOXR2, SEMA4D, FAR2, OR13C8, CTNNB1, DLGAP1, GPD2, RTN4, NT5DC3, ADAMTS3, SYNJ2, KCNT2, WBP11P1, PPDPFL, NRDC, NRP1, PPP2R3A, ABCA13, VPS26A, PP12613, MTMR6,
AP1G1, ACTR3, LATS2, IRF2BP2, CHIC1, TMEM74, SYN2, CUL4A, ARHGEF25, FAM114A2, TSPO2, AVIL, C1QTNF2, MAP3K1, ACTR8, CCNJL, FER, SMIM8, WDR7, BRAP, RAPGEF2, SLC16A7, DNM1L, HHIP, SULF2,
ZC3H11D, PPP1R14C, CEP85L, ZBTB6, SIRT5, PDS5A, OCRL, SMIM43, KLF4, ST6GALNAC5, NETO1, SCHIP1, ZMPSTE24, IPO11, SH3RF3, CDK17, ABHD5, DUSP7, ARMC8, AADAT, UBA5, CXADR, TPD52, PDE1A, HYKK,
DCTN6, UTP3, RNF8, CAMSAP2, SESTD1, ITGA10, CCDC7, PKP2, SNCA, CHN1, ATRX, TIMM23, KIF3A, NBN, MCU, NPTN, SRRD, HHIP-AS1, PCDHB10, DNAJB11, GLRB, NLGN3, DTD1, ALDH3A2, LDHA,
LOC100294033, SNRK, RIMKLB, THEMIS, SMIM14, ZG16, RARRES1, TDRD9, SLIT3, USP12, PPP1R21, RAP1B, ACVR1, USP48, POPDC3, C1GALT1, SHISA6, EPS15, CCDC32, SYT4, LONRF1, ARFGEF1, EIF2B3, SMARCA1, ALG6,
ANKMY2, UTP14C, SH3GL1, CLTC, RASD1, EML6, DENND10, UNC45B, HTATIP2, RAB6C, DMXL2, CD96, HOMER1, CAPN7, PTPRG, VWC2, PEDS1, FOXA2, MRPS6, CDC37L1, LINC02877, NEUROD1, HDIP1, SARNP, PROM2,
CFLAR, EXOC1, PAPSS1, FBXO3, GDF3, PGBD5, KCNAB1, PAGE4, CSNK1G1, ARHGEF12, GPAM, CASD1, NMNAT3, PLPPR1, GABRA6, ENTPD2, EIF5A2, TRIM37, MAST3, GNG10, LINC01554, STXBP5L, TBC1D32, PPFIBP1, PTPDC1,
TMEFF1, BZW1, TMC7, DIP2C, CFAP91, DUOXA2, ETFBKMT, CAMK1D, TESPA1, CDC27, ZNF391, AOPEP, WDR26, CHN2, USP32, PPP3CA, RFK, ZC3H15, GSAP, G3BP2, SEPHS1P1, CARTPT, ACVR1C, PUS7L, SANBR,
ZNF570, CPD, HECTD1, ARL15, PDS5B, ST3GAL6, ZNF177, USP25, ZC3H14, CPE, SLC35A1, PDGFC, SUB1, IFT88, RCBTB2, RRAGA, LOC728024, TIPRL, VPS13C, BEX2, MRPL39, MDN1, TXNDC9, ALS2, CSE1L,
LOC644852, GTPBP8, TUBA1C, TNFSF8, SOHLH2, ZNF518B, PAQR9, HSPA4, CFTR, MSL3, PLEKHA3, KIF5C, KRTAP3-1, ARF4, BBS7, OR8I2, KDM4C, OVCH1, TBX6, RALGPS2, HSD17B12, LOC728175, RNF11, SRPX, ZBTB20,
DDX25, DCLRE1B, ZYG11B, KBTBD6, ERC1, SIPA1L3, TRNT1, ATF2, SRPRB, ZNF106, ASCC3, NELL1, LOC100288929, OGFRL1, NRP2, ATG3, USP14, DDX21, RBMXL2, SMYD3, DRD1, CUBN, ZNF385B, TIMM17A, GABRR1,
DPY30, OPCML, SOCS5, SEPTIN14, LOC389831, ZFYVE1, LAIR2, AOX1, SEC24B, LRCH2, PTHLH, CAMK1G, SEC61B, DUSP5, PHYHIP, RBM11, KLHDC8A, SEC14L1, ARHGEF9, PTBP2, ZFP28, STX17-AS1, ERP44, PRKCA, UAP1,
ZNF641, GIT2, CCZ1, ZBTB2, NME7, ZNF148, GAN, TIGD7, RELCH, AK5, PTPRO, ZDHHC24, GTF2F2, ILDR2, PTBP3, GALNT10, DNAJC6, S100Z, GABRA2, TM9SF3, VXN, SGIP1, OR6C75, SEZ6L, SEMA3E,
HMGN4, USP32P1, RXRG, CEP78, CCPG1, KIAA0319, ZDHHC23, ANO5, HSP90AA1, KCTD16, LRPPRC, TYW2, ZNF134, OR11H6, IFI6, SRMS, IGSF3, ECD, MYDGF, OR6K2, OSTM1, ZNF658, RAB6A, YKT6, RAB10,
ZNF189, ZNF573, NUCB2, SLC1A2, DPF3, CCT2, SCYL2, COG6, B4GALNT1, WSCD2, USH1C, FLRT3, SEC62, ARL6IP1, CHM, BHLHE22, FMN2, TRIM23, PWWP2A, SAR1B, ERLEC1, TRPS1, SDAD1, RNF144A, NPTXR,
NDFIP1, HSPA14, LYPD6B, TRPM8, ABRAXAS2, FAM90A12, SUCO, KIF2A, NDUFS1, ZNF711, COMMD5, YARS2, EID3, RARS1, COL6A6, ABCA6, PAFAH1B1, CADPS, FZD7, GFRA1, PRKAR1A, RFLNB, KLRF1, TMEM70, SLC36A4,
ZNF25, GSS, LYSMD2, HERC4, SYTL5, ZNF18, NCBP3, FBXO4, KIAA0408, CLLU1, SRD5A3, RYBP, LINC00938, UBR3, ASRGL1, PIM2, B3GNT2, MAP4K3, ZBTB16, DNAJC3-DT, GUF1, RANBP9, STX6, TACC2, LINC00473,
SNX9, ATXN10, KCNIP2, VPS37A, PSMB5, NR4A3, UPF2, EIF2S1, SLFN5, SAXO6, ZNF215, SRSF11, LOC100127886, CTR9, C11orf58, LOC100128979, BDNF, RAB2B, FAHD1, SH3BP4, PIK3CA, CAMK2A, ADI1, ZNF229, TBC1D12,
YPEL5, SUSD6, TAF5, GSTA1, MCMDC2, LINC00472, USF3, SPIN3, SPATA16, AP1AR, OSBPL11, BTBD10, MAGEH1, POLR3E, NRBP2, TBPL1, CAND1, KRAS, CALN1, LBP, PTPRS, CXADRP3, TMEM9B, NDFIP2, PCCB,
APP, LINC01465, ANXA13, PCMT1, ME2, ALDH9A1, CAV2, RGS7, MISO1, ENTPD7, SLC30A9, LRRFIP1, ANK3, ENC1, SSR4P1, WDR47, KCTD18, HPF1, SRP19, NDUFS5, YWHAB, ANGPTL7, GOLGB1, CRYAB, KANSL2,
SILC1, OR9Q1, ABI1, ITSN1, LOC100130285, YIPF6, PRUNE2, PCOLCE2, TOP1P2, DYNLT1, SPICE1, ERLEC1P1, PUM3, NAMPT, CASP3, NUDT3, SLC35E3, CYP2J2, FBXL4, PSMC2, EIF4E, TSPAN18, TTC5, LSAMP, RAB23,
CNOT9, TRIM24, TK2, PCDHB11, ZNF445, LAMTOR3, MSL3B, LGR6, SH2D2A, PXDNL, TRIP12, SIRT1, HNRNPLL, ATG2B, ARL17B, CDC40, ECPAS, CAV1, FICD, CUL3, SLC51B, ACTR3C, PRRT1, GPR155, ST8SIA3,
PRPF18, GPR156, ATP1A1, CYGB, KPNA3, ZC3H8, COPB1, ZFAND6, DCUN1D5, COQ10B, AIDA, TSPYL5, LRRC40, PSMD5, FBXO45, EXOG, MSH4, GSTA3, TAFA2, EIF4A2, PAQR3, USP31, CCSER1, LOC441228, SLC24A3,
GUCY2D, ARMC1, CCDC146, EDIL3, ATP6V1D, ARMC10P1, ITFG1, TTLL10, PMS1, PEX11B, TBC1D19, AGTPBP1, SERAC1, CCNC, RAB26, ITGA6, NLGN4Y, PGAP1, MAPDA, UBQLN1, CAPN9, KCNIP3, GFPT1, PTPN12, EML5,
ZMYM2, KIAA0825, RNF112, SNX14, ARL8B, TMEM196, HSDL1, ARMC10, ZSCAN18, MRPL18, COG8, MBOAT2, RCHY1, OSBP, KLHL40, ZFYVE9, WFS1, FBH1, DYNLL1, UNC80, ZFR, LIPN, SGK1, ARMCX3, OSCP1,
KCNA1, CHRNB1, BTAF1, DMGDH, TARBP1, WDSUB1, TMEM89, RYR3, C1S, PCDHB14, RAB40B, MAP4K5, CHL1, HTR2C, GRIA1, PRSS12, ELAVL2, DNAJC28, RAB29, PSMD14, TMCC2, LOC401052, EARS2, ANAPC13, TRMT44,
DGKG, ERICH3, AKR1C4, TNFRSF17, SUPT3H, IL13RA2, LINC00852, PHLPP2, NEK1, PCDHGB2, MACF1, ERCC4, GVINP1, KCNJ6, NBPF4, WASHC3, RETREG1, COL13A1, ZNF517, SLC12A6, SERPINB4, KCTD6, FBXO33, MPV17L, ARHGAP10,
CETN4P, SGCG, ULBP2, ABCE1, OPHN1, DDX3X, RAB11FIP5, STRAP, CALB1, VPS50, NDUFA5, NAE1, SV2B, PTPRK, SYCE1, FRMPD4, FLJ33534, SNX2, GFM1, UTP18, MSH3, OR9Q2, BTBD16, YIPF5, MFSD1,
ANKRD17, LOC442517, MSTN, ACAD11, ZFP91, DNAJC25-GNG10, HOXB13, DYNC1I2, TMEM116, VPS13A, GKN2, NTN5, ATRIP, DSTN, CCDC82, TTC13, SYNJ1, KLF12, NARS1, TMEM106B, GRIN2A, OXCT1, VPS36, ETF1, RNF146,
ETFRF1, AMN1, MYH2, STIM2, PROS1, LOC727799, DIPK1A, GRIK5, BAAT, ZNF350, SKP1, PCDHB9, NIT2, NANS, ZHX2, ARL14, LIPE, GK3, PLS1, MXD1, ASZ1, ATF7, IFRD1, NUCKS1, GTF2E1,
C14orf132, PSMG3-AS1, ACAT1, HS2ST1, NAA30, SLC25A16, ARSF, SENP1, CCT6A, CHODL, ADAMTS2, PREP, LCN8, L3MBTL1, CCT5, ACSL4, NBL1, UBE2K, DOCK7, EPCAM, C10orf88, ARHGAP42, CHUK, TM9SF2, MFN1,
AP4S1, NIPA1, COL2A1, SVOP, VBP1, RBP4, METAP2, KCNN2, DLG3, ANKEF1, NTF3, TANGO6, MCTS1, SLFN12L, FGFR1, SRSF12, MED21, UBA3, NOX5, ACBD3, JAKMIP1, NHLH2, CAPZA2, CCND3, CCP110,
ABCC10, MAP1B, KIF21A, TAF13, BHMT, ZNF425, PSPC1, SLC25A44, SNTN, OPA1, YBX2, BTBD9, ZC2HC1B, MLF1, PHF14, NOL11, JAK2, YWHAZ, SLC2A3, FRRS1L, SLC4A7, LINC03042, TBX21, PSMD6, TMED10P1,
TOP1, CLK1, MXRA5, POMT1, CMPK1, UBE3C, ENTREP2, TLL2, RBX1, VAMP4, GGPS1, OSBPL8, SHQ1, LOC646127, ZNF776, RAB6D, MRPL3, TOPBP1, PCSK5, ELMOD3, THUMPD3, USP47, GRP, GPR162, TPMT,
TASP1, ZNF569, NTRK3, EPHB1, DOCK4, GMDS, NAA80

Low expression (645):
HMGB3P27, HMGB3P1, HMGB3P24, GRB10, PLEKHA1, FBN1, SLC27A3, HMGB3P6, NTN1, PLEKHG3, KIAA1958, CEACAM19, GALT, GPR88, HMGB3, MAMLD1, GDPD3, IER5L, OSBPL10, SIK2, FAM124A, LOC100272217, POU3F3, HBE1, CITED2,
MREG, TGDS, FCGR2A, ANKRD20A12P, DHRS7, LOC202181, NINL, VASN, VSIG10, HMGB3P22, PTCHD1, HEMK2, ELN, SLCO4C1, ANXA2P3, HEYL, TES, WIPI1, SDC1, ACKR3, MITF, NDUFB4, TOX, COL18A1, ZNF496,
PTPN18, PGAP3, POU3F2, CHCHD5, DYNLL2, COL27A1, PLCB4, UBE4A, PTPRC, ZBTB25, CXXC4, EIF2D, LGALS9C, IRAK3, KCTD7, DCBLD2, TMEM163, HMX3, H6PD, DAB2, CTSK, KLHDC1, TNFRSF6B, FAM120AOS, MYC,
UMOD, SORCS3, OVOL3, BCL6, FTCDNL1, DSEL, P3H4, INKA2, ISOC1, ANAPC15, PPP2R1B, CDKN1A, HS6ST1, VEGFC, SDK2, LSM6, CEACAM20, SP6, CYP1A2, LOC493754, TMEM176B, PSMA3-AS1, NR1H3, COX8A, FLJ43681,
CCL22, MN1, CIMIP2C, TMEM44, RAB34, PCDH11Y, UBR4, ARHGAP18, FST, LOC643630, FNBP1, UTRN, LRATD2, ZNF260, RNF214, KIAA0319L, FRZB, USP54, ATP7B, SECTM1, ERC2-IT1, CRIP1, PRKCD, TMEM176A, DNAI2,
SAA2, SPEF2, DTNBP1, ZDHHC2, FUT8, MARCHF3, PAQR6, TLE3, ST8SIA1, GHRL, PIDD1, SIRPB2, RNASET2, SLC22A23, TBL1X, TAGLN, ANXA2, TAMALIN, TMEM65, DHRS4-AS1, KRTAP19-2, MECP2, SMCR8, POLR1HASP, LHX1,
LIG1, GALNT15, CABLES1, SIX6, SNRPC, PPBP, CCDC9B, SPEN-AS1, CAPN2, AP1S3, DDX10P2, KMO, H2BC21, TNFAIP3, MTMR9LP, GPER1, TSPO, MYOM1, MTCL1, LOC100129478, MYL5, KLF16, CLLU1-AS1, RAB37, PDCD4-AS1,
KRTAP1-3, C1QC, PI4K2A, KRTAP4-4, C9orf153, GGT1, RABEPK, SLC67A1-AS, SLC4A1, IRX5, NUDT4B, IGSF9B, PBX3, H2AJ, PTGIS, RNF125, ADRA1A, POU3F1, SSBP2, CUX2, RP2, RHOB, NDUFC1, ELMO1, OXER1,
SPANXN5, DOCK1, SERPINH1, TTTY14, AQP5, CNTFR, FBXO17, ADAMTS6, KRTAP5-1, ADGRL2, NME4, SOCS3, IL3RA, CNMD, STAG3, KRTAP6-1, PDE9A, BCL2L11, S100A4, HDAC10, TMEM14EP, TTLL3, NUMBL, LOC440173, FTL,
GPC6, EEFSEC, HERC6, HES7, JARID2, LOC648771, TRIM6, RPP25L, EGFR, KLK6, LDLRAD4, NUAK1, N4BP2L1, CAMK2N1, LOXL2, ENTPD1, NFATC1, BMF, SMARCD2, MACROD1, FBXW4P1, RPL35, ARID5B, LOC390705, IAPP,
CDK16, GAL3ST1, MDFI, YBEY, TTYH3, PLA2G4A, TOE1, ARHGAP4, PTER, RTP5, TDP1, DND1P1, TRIM39, POLR2J, FOXQ1, HCRT, CARD6, NFKBIZ, GNG5, PDE8A, SLC31A2, LRRTM4, GRAP, KRTAP5-8, SFTPC,
ARHGEF5, KRT1, ASAH2, DEGS2, IFIT2, CLEC14A, FSTL4, GPT, EIF3G, TPP1, ANKRD2, CEMIP, NAALAD2, ZBTB48, GUCA2B, TMEM125, NRTN, OLFML3, LY6G5C, EME2, WDR4, TBXA2R, HIC2, CITED4, CSNK1D,
LCE3A, SLC38A11, CRNDE, OR14A16, INE1, CCDC88C, KANK3, ACSL5, KIAA1217, SP100, KRTAP5-10, MOGAT2, CUX1, ARIH2, SERF2, POMC, PTGES, HCCAT5, IPO8, CDNF, STRC, TMEM37, KRTAP2-4, S100A11, APOL3,
PIPOX, SCARF1, RPS26P11, LOC283701, ZNF705A, CNNM2, LPAR4, NTMT2, CLEC12A, SSR3, OR11H12, SAMD10, SORL1, KCNMB1, LSG1, ARMH4, ABTB1, SPSB1, MYO1G, ARHGEF11, LRP5L, LCE2D, ANKRD20A8P, ZNF705D, YIPF2,
DTX3L, MYOZ1, ARAP3, LHX9, AQP7P1, AP1S2, LOC100132644, CHAF1B, RPL29P2, ITPRIPL2, MAPK4, SPIDR, ZNF646, ZCCHC8, LOC100289290, RPL36, ATP1A1-AS1, DNAJB6, LINC01126, FCN3, ZNF414, TSEN54, MTSS2, GYPC, PLB1,
GZMM, UGT2B17, TAF3, PPP2R5A, GNAI2, DDX11L5, PHB2, UBIAD1, KANSL1-AS1, CYS1, KATNIP, RTBDN, STAT5B, AARS2, PIGC, SLC16A1, TNPO2, UNCX, KRTAP8-1, ADM2, ADAMTSL4-AS1, HOXD8, MYB, NAGLU, KIRREL1,
MVP, EPB42, RXRA, DLGAP3, TRMT112, FLJ32790, STX11, SIK1, C11ORF48, DANCR, ALX3, ALPL, ASB9, A4GALT, POLR2J4, PMEPA1, COX17, CRYBB1, GGT3P, MOV10, LOC100268168, TRIM5, PENK, NT5DC2, VAV3,
PHETA2, LINC00324, TRIP10, FZD3, VWA3A, CDH6, GABPB2, ZNF395, SLC19A1, TC2N, IFI35, AMIGO3, ATPAF2, CAPN8, FAM110D, MAL, DEPP1, IKZF4, PROKR1, MAB21L2, GGA2, TRPV6, PRPH, TMEM40, RTEL1,
DBF4B, RPL13AP6, LCE2C, PCED1B, FBXO10, CSNK2A2, TRIM9, LOC286359, DHH, RALY, ASIC4, NHERF2, EPB41L4A, ROBO2, PLAUR, TPD52L1, TRMT61A, SYNE3, LRRC37A4P, LOC100130938, PLGLB1, LURAP1, MZT2B, PSTPIP2, IRF5,
GARRE1, GDE1, TNRC18, TRPM6, MYADML, NOS2, TMEM184C, PDGFD, BAIAP2L2, NMBR, MRPL2, RUSF1, IFITM1, MRPL48, BMS1, LINC02076, FKRP, ALG3, SHANK2-AS3, PFN1, DAPP1, SYNGR2, PPBPP2, PLEKHF1, PZP,
SLC6A8, RTL10, CYP3A7, CYB561A3, CDH24, ZNF319, MYL3, VHRT, C21orf58, CAMK2D, ASTN2, ATP10B, RPL29, C10orf62, L3HYPDH, ZNF814, REXO4, ACVR2B, ADAM33, GPR119, APOBEC3D, TYMSOS, CNTN2, PRPF4, TMEM220,
ROMO1, HSPC081, ZSCAN21, HS6ST2, OVOS1P, DET1, IFITM4P, ANKRD18A, C2CD2, LEMD2, GLTP, SPG7, JCHAIN, DLL3, KLHL31, USP21, LOC150519, ATXN1, TMEM92, CCL4, LOC389332, UPK3B, LRRC1, EEF2, MRPL33,
RPL37A, FADS6, SIGLEC5, CDK18, RCAN3, VOPP1, SH3TC1, IFITM3, TCF7L1, AFAP1L1, GYPA, GBP3, AGBL2, MR1, SLFN12, PCDHB19P, FAM86C2P, HOXD9, APEX2, HMBOX1, WASH7P, RPS11, CIB3, SELPLG, WASH3P,
SOWAHD, DDOST, JMJD1C-AS1, SCAND2P, CD93, SYCE1L, LOC388692, CCR9, ZNF717, PHOX2A, RTTN, ECSIT, AGPAT3, RPL13AP5, FIZ1, TAAR5, RORB, FTMT, PAX4, ITGB7, ACYP1, LOC392352, HMSD, IFITM2, MARCO,
ST6GAL2, CD79A, MFF, SCNM1, UBA52, TTC16, ACVRL1, FOXN3, UFSP2, ABCC6, CCDC102A, H1-0, FAM186B, MYCBPAP, NRM, RPS19, HSPA6, LOC442572, C22orf46P, MTG2, PDCL2, KRT10, SND1, FSTL1, CPA5,
GSTK1, GPR180, RNF130, IL27, TRABD, FGF4, SELENBP1, PPL, OR6C2, HTRA3, TAL2, MAFA, IGF2, TRIM72, ABCG5, MRPL53, NMT1, BARD1, TDRD1, FLJ38668
